# protein localization to membrane

Organism: Homo sapiens
Source: Gene Ontology annotations
Aspect: biological process
Evidence codes: IBA biological aspect of ancestor; IDA direct assay; IEA electronic annotation; IMP mutant phenotype; ISS sequence or structural similarity; TAS traceable author statement

A process in which a protein is transported to, or maintained in, a specific location in a membrane.

Genes annotated directly (20):
- ABHD17A (abhydrolase domain containing 17A, depalmitoylase): involved in, IMP PMID:26701913
- ANO1 (anoctamin 1): involved in, IMP PMID:28963502
- AP3D1 (adaptor related protein complex 3 subunit delta 1): involved in, IMP (has input RAB32) PMID:22511774; IEA
- CAPN3 (calpain 3): involved in, ISS; IEA
- CPE (carboxypeptidase E): involved in, IDA PMID:19166515
- FERMT2 (FERM domain containing kindlin 2): involved in, ISS; IEA
- HGS (hepatocyte growth factor-regulated tyrosine kinase substrate): involved in, IMP (has input SNX3) PMID:18767904
- HPS6 (HPS6 biogenesis of lysosomal organelles complex 2 subunit 3): involved in, IMP (has input RAB32) PMID:22511774; IBA
- LAMTOR1 (late endosomal/lysosomal adaptor, MAPK and MTOR activator 1): involved in, IDA PMID:28935770; IDA PMID:29123114; IDA (has input TORC1 complex; occurs in lysosomal membrane) PMID:31001086; IDA (has input TORC1 complex; occurs in lysosomal membrane) PMID:32686708; 1 more
- NMT1 (N-myristoyltransferase 1): involved in, IDA PMID:34999170; IBA
- PACSIN1 (protein kinase C and casein kinase substrate in neurons 1): involved in, ISS; IEA
- PRKAA1 (protein kinase AMP-activated catalytic subunit alpha 1): involved in, IDA PMID:31492851
- RAB29 (RAB29, member RAS oncogene family): involved in, IMP (has input DNM1L) PMID:25767741; IEA
- RAB32 (RAB32, member RAS oncogene family): involved in, IMP (has input DNM1L) PMID:25767741; IEA
- RAB38 (RAB38, member RAS oncogene family): involved in, IMP (has input HPS6) PMID:22511774; IMP (has input DNM1L) PMID:25767741; IEA
- RRAGA (Ras related GTP binding A): involved in, IDA (has input TORC1 complex; occurs in lysosomal membrane; part of protein localization to membrane) PMID:31601708; IDA PMID:31601764
- RRAGC (Ras related GTP binding C): involved in, IDA (has input TORC1 complex; occurs in lysosomal membrane; part of protein localization to membrane) PMID:31601708; IDA PMID:31601764
- SH3PXD2B (SH3 and PX domains 2B): involved in, IDA PMID:19755710
- ZDHHC15 (zDHHC palmitoyltransferase 15): involved in, IMP PMID:18817523
- ZDHHC3 (zDHHC palmitoyltransferase 3): involved in, TAS PMID:35893977

Genes annotated directly: involved in, IEA (9):
ANK1, AP3B1, BLOC1S6, CRK, DLG1, GPHN, ITGB1BP1, STX1A, WDR19

Genes annotated directly: involved in, IBA (5):
NMT2, TM9SF1, TM9SF2, TM9SF3, TM9SF4

Further genes annotated to more specific terms (258):
ABCA12 ACTN2 AGRN AMN ANK2 ANK3 AP4M1 APOE ARF1 ARF6 ARFRP1 ARL13A ARL13B ARL3 ARL5A ARL5B ARL5C ATP1B1 ATP1B3 ATP6AP1 BAG4 BBIP1 BBS1 BBS2 BLZF1
BSG C1QL2 C1QL3 C2CD5 CACNB2 CACNB3 CACNG2 CACNG3 CACNG7 CAV1 CAV3 CCDC88A CD24 CD53 CD81 CDH1 CDH2 CNIH3 CRB3 CYP46A1 DENND4C DLG2 DLG3 DLG4 DNAJA3
DPP10 DPP6 DUOXA1 DUOXA2 DVL1 EFR3A EFR3B EHD1 EHD2 EHD3 EHD4 EMP2 EPB41L3 EPHA2 ERBB2 ERBB4 EXOC4 EXOC5 EXOC7 EZR F11R FCHO2 FGF13 FLNA FLOT1
FLOT2 FNTA FYB1 FYB2 GAK GAS6 GGA1 GGA2 GGA3 GIT1 GOLGA4 GOLGA7 GOLPH3 GOLPH3L GPR158 GPR179 GRIK2 GRIP1 GRIP2 GRM5 HSP90B1 HYCC1 HYCC2 IFT20 IKBKB
INPP5K ITGA4 ITGAL ITGB2 ITGB7 JUP KAT2A KCNB1 KCNB2 KCNIP3 KCNIP4 KIF13A KRT18 LGI1 LHFPL4 LRP4 LRP6 LRRC4 LRRC7 MACF1 MADCAM1 MAGI2 MAP7 MESD MRAP
MRAP2 MTCH1 MTCH2 MUSK MYADM MYO1F MYO5A NEGR1 NETO1 NETO2 NHERF1 NHERF2 NHERF4 NKD2 NLGN1 NLGN2 NPTX1 NRXN1 NRXN2 NSF NSG1 NUP155 NUP54 OPTN P2RY1
PACS1 PACS2 PALM PALS1 PDZK1 PDZK1P1 PEX16 PEX19 PEX26 PEX3 PEX5 PHAF1 PICK1 PIGR PIGW PIP5K1A PKP2 PKP3 PLEKHF1 PPIL2 PRAM1 PREPL PRKCI PRKCZ PRKG2
PRPH2 PTCH1 PTN RAB10 RAB11A RAB11FIP3 RAB13 RAB26 RAB31 RAB34 RAB41 RAB6A RAB6B RAB6C RAB6D RAB7A RAB8A RAB8B RABEP1 RAMP1 RAMP2 RAMP3 RAP1A RAPSN RDX
RELN RFTN1 RILPL1 RILPL2 ROCK1 ROCK2 S100A10 SACM1L SCN3B SCP2 SCRIB SESN2 SH3GLB1 SHANK3 SHISA7 SLMAP SMURF1 SNAP23 SORL1 SPTBN1 SPTBN4 STX3 STXBP1 SYS1 TESC
THY1 TMED2 TMEM147 TMEM150A TMEM88 TNF TNFRSF1A TOMM70 TRARG1 TRIP11 TSPAN14 TSPAN15 TSPAN33 TSPAN5 TTC7A TTC7B VAMP2 VAMP5 VAMP7 VPS35 VWC2 WDR24 WDR59 WDR72 WNK3
ZDHHC2 ZDHHC22 ZDHHC23 ZDHHC4 ZDHHC5 ZDHHC7 ZDHHC8 ZFYVE27

Identifier: GO:0072657
Synonyms: protein localisation in membrane; protein localization in membrane
Parent terms: is a intracellular protein localization; is a localization within membrane
Child terms with annotated genes: protein localization to nuclear inner membrane (4); receptor clustering (37); protein import into peroxisome membrane (6); maintenance of protein location in membrane (2); protein localization to plasma membrane (178); guanylate kinase-associated protein clustering (2); postsynaptic density protein 95 clustering (6); neurotransmitter receptor transport to plasma membrane (11); protein localization to membrane raft (9); protein localization to Golgi membrane (9); protein localization to basolateral plasma membrane (3); protein localization to ciliary membrane (13); protein localization to postsynaptic membrane (32); protein localization to vacuolar membrane (1); protein localization to cleavage furrow (2); alpha helical protein insertion into mitochondrial outer membrane (3)
